Organism: Mus musculus
Source: MSigDB 2026.2.Mm, GO biological process

Members (77):
- Agap2 (ArfGAP with GTPase domain, ankyrin repeat and PH domain 2)
- Agpat5 (1-acylglycerol-3-phosphate O-acyltransferase 5)
- Bpnt1 (3'(2'), 5'-bisphosphate nucleotidase 1)
- Bpnt2 (3'(2'), 5'-bisphosphate nucleotidase 2)
- Cdipt (CDP-diacylglycerol--inositol 3-phosphatidyltransferase)
- Cds1 (CDP-diacylglycerol synthase 1)
- Chrm5 (cholinergic receptor, muscarinic 5)
- Ddhd1 (DDHD domain containing 1)
- Dgke (diacylglycerol kinase, epsilon)
- Fig4 (FIG4 phosphoinositide 5-phosphatase)
- Galr2 (galanin receptor 2)
- Htr2a (5-hydroxytryptamine (serotonin) receptor 2A)
- Htr2b (5-hydroxytryptamine (serotonin) receptor 2B)
- Htr2c (5-hydroxytryptamine (serotonin) receptor 2C)
- Impa1 (inositol (myo)-1(or 4)-monophosphatase 1)
- Impa2 (inositol monophosphatase 2)
- Inpp1 (inositol polyphosphate-1-phosphatase)
- Inpp4b (inositol polyphosphate-4-phosphatase, type II)
- Inpp5a (inositol polyphosphate-5-phosphatase A)
- Inpp5b (inositol polyphosphate-5-phosphatase B)
- Inpp5d (inositol polyphosphate-5-phosphatase D)
- Inpp5e (inositol polyphosphate-5-phosphatase E)
- Inpp5f (inositol polyphosphate-5-phosphatase F)
- Inpp5j (inositol polyphosphate 5-phosphatase J)
- Inpp5k (inositol polyphosphate 5-phosphatase K)
- Inppl1 (inositol polyphosphate phosphatase-like 1)
- Ip6k2 (inositol hexaphosphate kinase 2)
- Ip6k3 (inositol hexaphosphate kinase 3)
- Ipmk (inositol polyphosphate multikinase)
- Lclat1 (lysocardiolipin acyltransferase 1)
- Lpgat1 (lysophosphatidylglycerol acyltransferase 1)
- Mboat7 (membrane bound O-acyltransferase domain containing 7)
- Mtm1 (X-linked myotubular myopathy gene 1)
- Mtmr1 (myotubularin related protein 1)
- Mtmr2 (myotubularin related protein 2)
- Mtmr3 (myotubularin related protein 3)
- Mtmr4 (myotubularin related protein 4)
- Mtmr6 (myotubularin related protein 6)
- Mtmr7 (myotubularin related protein 7)
- Mtmr9 (myotubularin related protein 9)
- Ocrl (OCRL, inositol polyphosphate-5-phosphatase)
- Pdgfa (platelet derived growth factor, alpha)
- Pdgfb (platelet derived growth factor subunit B)
- Pi4k2a (phosphatidylinositol 4-kinase type 2 alpha)
- Pik3r1 (phosphoinositide-3-kinase regulatory subunit 1)
- Pik3r5 (phosphoinositide-3-kinase regulatory subunit 5)
- Pikfyve (phosphoinositide kinase, FYVE type zinc finger containing)
- Pip4k2a (phosphatidylinositol-5-phosphate 4-kinase, type II, alpha)
- Pip4k2b (phosphatidylinositol-5-phosphate 4-kinase, type II, beta)
- Pip4k2c (phosphatidylinositol-5-phosphate 4-kinase, type II, gamma)
- Pip4p1 (phosphatidylinositol-4,5-bisphosphate 4-phosphatase 1)
- Pip4p2 (phosphatidylinositol-4,5-bisphosphate 4-phosphatase 2)
- Pip5k1a (phosphatidylinositol-4-phosphate 5-kinase, type 1 alpha)
- Pip5k1b (phosphatidylinositol-4-phosphate 5-kinase, type 1 beta)
- Pip5k1c (phosphatidylinositol-4-phosphate 5-kinase, type 1 gamma)
- Pip5kl1 (phosphatidylinositol-4-phosphate 5-kinase-like 1)
- Pitpnc1 (phosphatidylinositol transfer protein, cytoplasmic 1)
- Pla2g3 (phospholipase A2, group III)
- Plcb1 (phospholipase C, beta 1)
- Plcb2 (phospholipase C, beta 2)
- Plcb3 (phospholipase C, beta 3)
- Plcd1 (phospholipase C, delta 1)
- Plcd4 (phospholipase C, delta 4)
- Plce1 (phospholipase C, epsilon 1)
- Plcg1 (phospholipase C, gamma 1)
- Plcg2 (phospholipase C, gamma 2)
- Plch1 (phospholipase C, eta 1)
- Plch2 (phospholipase C, eta 2)
- Plcl1 (phospholipase C-like 1)
- Plcl2 (phospholipase C-like 2)
- Pten (phosphatase and tensin homolog)
- Ptpmt1 (protein tyrosine phosphatase, mitochondrial 1)
- Sacm1l (SAC1 suppressor of actin mutations 1-like (yeast))
- Sh3yl1 (Sh3 domain YSC-like 1)
- Synj1 (synaptojanin 1)
- Synj2 (synaptojanin 2)
- Vac14 (Vac14 homolog (S. cerevisiae))

Gene set: GOBP_PHOSPHATIDYLINOSITOL_METABOLIC_PROCESS
phosphatidylinositol metabolic process
Exact source: GO:0046488
